Gene set: Arthritis
Species: Homo sapiens
Database: Enrichr library Jensen DISEASES
Set type: genes associated with a disease
Resource: http://diseases.jensenlab.org/

Genes (186):
HSPG2, NOS2, C4A, MEFV, TNFRSF11A, STAT1, SP7, NOD2, IL5, SNRNP70, INS, RPS19, CD163, CASP1, VIP, TLR4, CSF1R, DKK1, CSF1, HMGB1, CCL2, MAPK8, MAPK3, NAMPT, CD8A,
CSF2, CFP, TIMP2, STAT3, MPO, IL33, TNFRSF11B, TLR2, CCL3, MYD88, CCL5, CD86, HMOX1, CALCA, ELANE, CTSK, LOX, CCL8, PROS1, PSTPIP1, MMP3, NLRP3, IKBKB, CCL20, CXCR4,
IL18, CHI3L1, TRAF6, FCGR2B, SOCS3, ALB, CXCL10, AKT1, MMP2, TBX21, TNFRSF10B, BRD4, NT5E, NPS, ACP5, A2M, NFATC1, CXCL8, SELE, CXCL12, TGM4, PTH, TIMP3, SOST, CXCL5,
LIF, HP, VDR, JAK2, HLA-B, FASLG, FSTL1, KNG1, IL17RA, ANXA5, TNFSF11, TAC1, HLA-A, CD69, HSPD1, DUSP1, FOXP3, NFKBIA, PTGS1, SELP, ADAMTS12, MMP14, ATP12A, ITGB1, APOA1,
MMP8, FCGR1A, TGFB1, IL17A, DDX41, IL1A, TLR3, ADAMTS7, ITGAL, IFNB1, IL23A, CTSS, MMP1, ZFP36, SELL, PTPRC, CASP3, CTSB, S100A9, CXCL9, HSA-MIR-146A-5P, NCF1, CTSG, CCN2, SPP1,
IL1RN, IL11, TNFAIP6, PPARG, VEGFA, TNFRSF1A, ITGAM, CD44, MARK3, SIK1, IL13, CXCL1, HRH2, IL1B, MMP9, JUN, PTGER4, SHPK, RETN, CCL4L1, LYZ, OSM, PTGS2, FOLR2, PLA2G1B,
BGLAP, IL23R, B2M, SYK, MEG8, IL4, IL6, ITGAV, PLA2G2A, CD4, FGF2, CCR2, MAPK14, CCL4, HSPA4, LEP, CXCR2, MRAP, IL10, FOS, IBSP, ADIPOQ, POMC, ICAM1, MAPK1,
TF, ALOX5, ATP4A, ADAMTS1, TRPV1, PLA2G10, PTGES, TIMP1, IFNG, IL1R1, C5AR1
